Disease: inflammatory bowel disease 17
Species: Homo sapiens
Database: Alliance of Genome Resources disease annotations
Description: An inflammatory bowel disease that has material basis in variation in the IL23R gene on chromosome 1p31.3.
Identifier: DOID:0110883
Synonyms: IBD17
Parent terms: is a monogenic disease; is a inflammatory bowel disease
Evidence codes: IAGP association of genotype and phenotype

Associated genes (1):
- IL23R (interleukin 23 receptor): implicated, IAGP
